Organism: Homo sapiens
Source: Human Protein Atlas

Genes (388):
- ABCC3: (cell type enhanced, 280.8 nCPM)
- ADAMTS14: (cell type enhanced, 12.8 nCPM)
- ADAMTS8: (cell type enhanced, 30.2 nCPM)
- ADGRD2: (cell type enhanced, 221.4 nCPM)
- ADM2: (cell type enhanced, 5.1 nCPM)
- ADRA2B: (cell type enhanced, 4.6 nCPM)
- AKAP8: (cell type enhanced, 289.3 nCPM)
- AMIGO2: (cell type enhanced, 92.4 nCPM)
- APOBEC3B: (cell type enhanced, 5.0 nCPM)
- APOBEC3D: (cell type enhanced, 1.4 nCPM)
- ARC: (cell type enhanced, 287.7 nCPM)
- ARHGEF35 (Rho guanine nucleotide exchange factor 35): (cell type enhanced, 3.6 nCPM)
- ARK2C: (cell type enhanced, 60.5 nCPM)
- ARL5B (ARF like GTPase 5B): (cell type enhanced, 304.9 nCPM)
- ARL6IP1: (cell type enhanced, 354.3 nCPM)
- ARMCX2: (cell type enhanced, 65.1 nCPM)
- ATF3: (cell type enhanced, 1805.0 nCPM)
- ATF4: (cell type enhanced, 615.2 nCPM)
- AXL: (cell type enhanced, 195.9 nCPM)
- BACH2: (cell type enhanced, 765.8 nCPM)
- BAMBI: (cell type enhanced, 93.9 nCPM)
- BBC3: (cell type enhanced, 259.1 nCPM)
- BDKRB1: (cell type enhanced, 13.6 nCPM)
- BEX2 (brain expressed X-linked 2): (cell type enhanced, 417.5 nCPM)
- BEX3: (cell type enhanced, 814.8 nCPM)
- BEX4: (cell type enhanced, 348.7 nCPM)
- BGN (biglycan): (cell type enhanced, 140.5 nCPM)
- BLZF1: (cell type enhanced, 180.1 nCPM)
- BMP2: (cell type enhanced, 116.3 nCPM)
- BNC1: (cell type enhanced, 54.3 nCPM)
- BRD2: (cell type enhanced, 231.9 nCPM)
- BTG2: (cell type enhanced, 1166.1 nCPM)
- C1orf74: (cell type enhanced, 6.8 nCPM)
- CAMK1G: (cell type enhanced, 14.2 nCPM)
- CAMSAP1: (cell type enhanced, 183.9 nCPM)
- CBLN4: (cell type enhanced, 20.9 nCPM)
- CCDC80: (cell type enhanced, 216.1 nCPM)
- CCL2: (cell type enhanced, 1001.1 nCPM)
- CCL7: (group enriched, 6.3 nCPM)
- CCN1: (cell type enhanced, 1411.8 nCPM)
- CCND2: (cell type enhanced, 39.6 nCPM)
- CD200: (cell type enhanced, 214.7 nCPM)
- CD274: (cell type enhanced, 27.1 nCPM)
- CD40: (cell type enhanced, 152.2 nCPM)
- CD70: (cell type enhanced, 25.8 nCPM)
- CDKN1A: (cell type enhanced, 860.9 nCPM)
- CEACAM16: (cell type enhanced, 1.5 nCPM)
- CEBPD (CCAAT enhancer binding protein delta): (cell type enhanced, 1717.2 nCPM)
- CHEK1: (cell type enhanced, 91.9 nCPM)
- CHRNA7: (cell type enhanced, 36.5 nCPM)
- CLDN1: (cell type enhanced, 2094.0 nCPM)
- CLDN16: (cell type enhanced, 122.2 nCPM)
- CLDN4: (cell type enhanced, 4215.3 nCPM)
- CLDN9: (cell type enhanced, 13.5 nCPM)
- CLMB: (cell type enhanced, 81.7 nCPM)
- CLU: (cell type enhanced, 3407.6 nCPM)
- CNGA4 (cyclic nucleotide gated channel subunit alpha 4): (cell type enhanced, 20.3 nCPM)
- CNTFR: (cell type enhanced, 30.0 nCPM)
- COL13A1 (collagen type XIII alpha 1 chain): (cell type enhanced, 20.9 nCPM)
- COL17A1: (cell type enhanced, 122.2 nCPM)
- COL18A1: (cell type enhanced, 274.1 nCPM)
- COL22A1: (cell type enhanced, 50.1 nCPM)
- COL23A1: (cell type enhanced, 117.3 nCPM)
- COL4A5: (cell type enhanced, 313.6 nCPM)
- COL4A6: (cell type enhanced, 143.1 nCPM)
- COL7A1: (cell type enhanced, 108.0 nCPM)
- COMP: (cell type enhanced, 205.9 nCPM)
- CRTAC1: (cell type enhanced, 172.0 nCPM)
- CRYAB: (cell type enhanced, 1094.8 nCPM)
- CSRNP1: (cell type enhanced, 234.7 nCPM)
- CTF1: (cell type enhanced, 21.0 nCPM)
- CTNNAL1: (cell type enhanced, 407.6 nCPM)
- CXCL1: (cell type enhanced, 2022.4 nCPM)
- CXCL10: (cell type enhanced, 59.4 nCPM)
- CXCL11: (cell type enhanced, 8.4 nCPM)
- CXCL14: (cell type enhanced, 3395.5 nCPM)
- CXCL2 (C-X-C motif chemokine ligand 2): (cell type enhanced, 4366.7 nCPM)
- CXCL3: (cell type enhanced, 1166.6 nCPM)
- CXCL8: (cell type enhanced, 12468.0 nCPM)
- CYB5R3: (cell type enhanced, 79.4 nCPM)
- CYP24A1: (cell type enhanced, 52.4 nCPM)
- DAND5: (cell type enhanced, 11.0 nCPM)
- DENND2C: (cell type enhanced, 730.0 nCPM)
- DHPS: (cell type enhanced, 18.4 nCPM)
- DIRAS3: (cell type enhanced, 47.8 nCPM)
- DLK2: (cell type enhanced, 70.1 nCPM)
- DLL3: (cell type enhanced, 13.0 nCPM)
- DOK5: (cell type enhanced, 82.5 nCPM)
- DUSP2: (cell type enhanced, 325.3 nCPM)
- EDARADD: (cell type enhanced, 80.4 nCPM)
- EDN1: (cell type enhanced, 356.3 nCPM)
- EEF1A1: (cell type enhanced, 3857.6 nCPM)
- EEF1G: (cell type enhanced, 49.0 nCPM)
- EFNA2: (cell type enhanced, 36.2 nCPM)
- EGR1: (cell type enhanced, 1777.0 nCPM)
- EGR2: (cell type enhanced, 78.6 nCPM)
- EGR3: (cell type enhanced, 119.6 nCPM)
- EGR4: (cell type enhanced, 18.1 nCPM)
- EHF: (cell type enhanced, 875.9 nCPM)
- ELK3: (cell type enhanced, 278.8 nCPM)
- EMX2: (cell type enhanced, 169.4 nCPM)
- ENSG00000260342: (cell type enhanced, 12.7 nCPM)
- ENSG00000273155: (cell type enhanced, 1.4 nCPM)
- ENSG00000283201: (cell type enhanced, 19.0 nCPM)
- ENSG00000285446: (cell type enhanced, 5.4 nCPM)
- ENSG00000289697: (cell type enhanced, 1.4 nCPM)
- ENTPD7: (cell type enhanced, 74.6 nCPM)
- ERRFI1: (cell type enhanced, 806.0 nCPM)
- ETV3 (ETS variant transcription factor 3): (cell type enhanced, 132.4 nCPM)
- EXT1: (cell type enhanced, 1627.1 nCPM)
- F3: (cell type enhanced, 469.8 nCPM)
- FAM110B: (cell type enhanced, 243.3 nCPM)
- FAM110C: (cell type enhanced, 327.0 nCPM)
- FAM177B: (cell type enhanced, 53.2 nCPM)
- FAM81A: (cell type enhanced, 97.3 nCPM)
- FAS: (cell type enhanced, 143.7 nCPM)
- FGF19 (fibroblast growth factor 19): (group enriched, 21.5 nCPM)
- FJX1 (four-jointed box kinase 1): (cell type enhanced, 37.7 nCPM)
- FLRT3: (cell type enhanced, 85.4 nCPM)
- FOSL1: (cell type enhanced, 446.6 nCPM)
- FOXE1: (cell type enhanced, 6.8 nCPM)
- GADD45A: (cell type enhanced, 2899.7 nCPM)
- GADD45B: (cell type enhanced, 2078.3 nCPM)
- GANC: (cell type enhanced, 273.5 nCPM)
- GBP1: (cell type enhanced, 753.5 nCPM)
- GBP2 (guanylate binding protein 2): (cell type enhanced, 285.0 nCPM)
- GBP3: (cell type enhanced, 96.4 nCPM)
- GCLM: (cell type enhanced, 260.4 nCPM)
- GCSH: (cell type enhanced, 6.3 nCPM)
- GDF15: (cell type enhanced, 717.7 nCPM)
- GDF6: (cell type enhanced, 7.6 nCPM)
- GDNF: (cell type enhanced, 70.5 nCPM)
- GJD3: (cell type enhanced, 2.0 nCPM)
- GLIPR1: (cell type enhanced, 174.2 nCPM)
- GOLGA7B: (cell type enhanced, 20.3 nCPM)
- GPC3: (cell type enhanced, 99.6 nCPM)
- GPR3: (cell type enhanced, 5.3 nCPM)
- GPR87: (cell type enhanced, 378.7 nCPM)
- GRAMD2A: (cell type enhanced, 46.1 nCPM)
- GRAP: (cell type enhanced, 6.7 nCPM)
- GRHL3: (cell type enhanced, 77.8 nCPM)
- GSC: (cell type enhanced, 2.9 nCPM)
- GSTT2: (cell type enhanced, 2.8 nCPM)
- GTF2F2: (cell type enhanced, 418.5 nCPM)
- H1-10: (cell type enhanced, 770.1 nCPM)
- H2AX: (cell type enhanced, 156.9 nCPM)
- HAP1: (cell type enhanced, 144.8 nCPM)
- HAS2: (cell type enhanced, 33.0 nCPM)
- HAS3 (hyaluronan synthase 3): (cell type enhanced, 109.4 nCPM)
- HBEGF: (cell type enhanced, 464.9 nCPM)
- HCAR1 (hydroxycarboxylic acid receptor 1): (cell type enhanced, 7.6 nCPM)
- HCAR2: (group enriched, 444.6 nCPM)
- HCAR3: (cell type enhanced, 150.2 nCPM)
- HDX: (cell type enhanced, 174.0 nCPM)
- HERPUD1: (cell type enhanced, 1425.4 nCPM)
- HES1: (cell type enhanced, 1237.6 nCPM)
- HES7: (cell type enhanced, 5.7 nCPM)
- HEXIM1: (cell type enhanced, 290.7 nCPM)
- HIPK4 (homeodomain interacting protein kinase 4): (cell type enhanced, 36.2 nCPM)
- HMCES: (cell type enhanced, 133.5 nCPM)
- HMGA1: (cell type enhanced, 569.1 nCPM)
- HNRNPA1L3: (cell type enhanced, 66.1 nCPM)
- HOXA2: (cell type enhanced, 5.0 nCPM)
- HOXA7: (cell type enhanced, 24.0 nCPM)
- HOXB2: (cell type enhanced, 89.0 nCPM)
- HOXB7: (cell type enhanced, 79.5 nCPM)
- HOXB8: (group enriched, 7.9 nCPM)
- HOXB9: (group enriched, 9.7 nCPM)
- HOXD1: (cell type enhanced, 20.3 nCPM)
- HRH1: (cell type enhanced, 161.2 nCPM)
- HSP90B1: (cell type enhanced, 1705.7 nCPM)
- HSPA5 (heat shock protein family A (Hsp70) member 5): (cell type enhanced, 2675.2 nCPM)
- HSPB8 (heat shock protein family B (small) member 8): (cell type enhanced, 338.5 nCPM)
- ID4: (cell type enhanced, 334.6 nCPM)
- IDO1 (indoleamine 2,3-dioxygenase 1): (cell type enhanced, 75.8 nCPM)
- IER3: (cell type enhanced, 101.6 nCPM)
- IER5: (cell type enhanced, 214.4 nCPM)
- IFIT1: (cell type enhanced, 63.4 nCPM)
- IFIT2: (cell type enhanced, 116.0 nCPM)
- IFIT3: (cell type enhanced, 413.1 nCPM)
- IFIT5: (cell type enhanced, 47.5 nCPM)
- IFNLR1: (cell type enhanced, 64.7 nCPM)
- IL12RB2: (cell type enhanced, 56.9 nCPM)
- IL13RA2: (cell type enhanced, 100.1 nCPM)
- IL1A: (cell type enhanced, 227.6 nCPM)
- IL23A (interleukin 23 subunit alpha): (cell type enhanced, 54.8 nCPM)
- IL33R: (group enriched, 119.9 nCPM)
- IL36R: (cell type enhanced, 71.9 nCPM)
- IMPDH2: (cell type enhanced, 46.4 nCPM)
- INTS6: (cell type enhanced, 696.3 nCPM)
- IRF1: (cell type enhanced, 584.9 nCPM)
- ITGA2 (integrin subunit alpha 2): (cell type enhanced, 1195.1 nCPM)
- ITGB6: (cell type enhanced, 278.9 nCPM)
- ITPKC (inositol-trisphosphate 3-kinase C): (cell type enhanced, 571.2 nCPM)
- JAG2 (jagged canonical Notch ligand 2): (cell type enhanced, 34.7 nCPM)
- JMJD7-PLA2G4B: (cell type enhanced, 1.5 nCPM)
- KBTBD7: (cell type enhanced, 187.3 nCPM)
- KDM6B: (cell type enhanced, 398.4 nCPM)
- KIAA0040: (cell type enhanced, 159.0 nCPM)
- KLC3: (cell type enhanced, 40.2 nCPM)
- KLF5: (cell type enhanced, 1194.1 nCPM)
- KLF6: (cell type enhanced, 2752.0 nCPM)
- KLHL21: (cell type enhanced, 114.3 nCPM)
- KREMEN2: (cell type enhanced, 14.7 nCPM)
- KRT17: (cell type enhanced, 6663.4 nCPM)
- KRT222: (cell type enhanced, 4.5 nCPM)
- KRT27: (cell type enhanced, 3.4 nCPM)
- KRT86: (cell type enhanced, 113.6 nCPM)
- LAMA1 (laminin subunit alpha 1): (cell type enhanced, 118.3 nCPM)
- LAMA3: (cell type enhanced, 2325.5 nCPM)
- LAMB3: (cell type enhanced, 423.6 nCPM)
- LAMC1: (cell type enhanced, 814.0 nCPM)
- LAMC2: (cell type enriched, 5218.8 nCPM)
- LAYN: (cell type enhanced, 31.6 nCPM)
- LIF: (cell type enhanced, 120.7 nCPM)
- LIMA1: (cell type enhanced, 736.4 nCPM)
- LONRF3: (cell type enhanced, 142.9 nCPM)
- LPA (lipoprotein(a)): (cell type enhanced, 15.8 nCPM)
- LRRC23: (cell type enhanced, 148.2 nCPM)
- MAFF: (cell type enhanced, 771.6 nCPM)
- MANF: (cell type enhanced, 386.9 nCPM)
- MAP1LC3B2 (microtubule associated protein 1 light chain 3 beta 2): (cell type enhanced, 20.3 nCPM)
- MAP2K3: (cell type enhanced, 328.3 nCPM)
- MEPCE: (cell type enhanced, 13.8 nCPM)
- MET (MET proto-oncogene, receptor tyrosine kinase): (cell type enhanced, 347.1 nCPM)
- MMP3: (cell type enhanced, 13.8 nCPM)
- MMRN2: (cell type enhanced, 78.0 nCPM)
- MPZL2: (cell type enhanced, 279.9 nCPM)
- MT1X: (cell type enhanced, 1477.4 nCPM)
- MT2A: (cell type enhanced, 11983.6 nCPM)
- MXRA5: (cell type enhanced, 23.8 nCPM)
- NCOA7: (cell type enhanced, 1214.6 nCPM)
- NDRG4 (NDRG family member 4): (cell type enhanced, 115.7 nCPM)
- NDUFV2: (cell type enhanced, 113.1 nCPM)
- NEK8: (cell type enhanced, 49.7 nCPM)
- NEURL2: (cell type enhanced, 20.4 nCPM)
- NFATC1: (cell type enhanced, 141.4 nCPM)
- NFKBIA: (cell type enhanced, 3421.2 nCPM)
- NFKBIE: (cell type enhanced, 44.2 nCPM)
- NGFR: (cell type enhanced, 36.2 nCPM)
- NHLH2: (cell type enhanced, 4.3 nCPM)
- NKPD1: (cell type enhanced, 5.3 nCPM)
- NMB: (cell type enhanced, 90.3 nCPM)
- NOP2: (cell type enhanced, 7.1 nCPM)
- NOTO: (cell type enhanced, 1.4 nCPM)
- NPC1: (cell type enhanced, 434.1 nCPM)
- NPPC (natriuretic peptide C): (cell type enhanced, 73.2 nCPM)
- NR2C2AP: (cell type enhanced, 46.7 nCPM)
- NRP2: (cell type enhanced, 153.3 nCPM)
- NTF3: (cell type enhanced, 27.8 nCPM)
- NUDT10: (cell type enhanced, 29.9 nCPM)
- NUDT11: (cell type enhanced, 26.6 nCPM)
- NYAP1: (cell type enhanced, 20.6 nCPM)
- OR5AU1 (olfactory receptor family 5 subfamily AU member 1): (cell type enhanced, 2.0 nCPM)
- OVOL1: (cell type enhanced, 145.3 nCPM)
- P2RX2: (cell type enhanced, 2.6 nCPM)
- P2RX6: (cell type enhanced, 11.8 nCPM)
- PAWR: (cell type enhanced, 740.2 nCPM)
- PDE4C: (cell type enhanced, 8.0 nCPM)
- PDK4: (cell type enhanced, 846.7 nCPM)
- PDPN: (cell type enhanced, 98.5 nCPM)
- PFKFB4: (cell type enhanced, 81.8 nCPM)
- PHLDA3: (cell type enhanced, 173.3 nCPM)
- PLA2G4D: (cell type enhanced, 2.5 nCPM)
- PLAT: (cell type enhanced, 246.7 nCPM)
- PLAU: (group enriched, 1854.9 nCPM)
- PLAUR: (cell type enhanced, 3927.4 nCPM)
- PLEKHA4: (cell type enhanced, 104.3 nCPM)
- PLEKHN1 (pleckstrin homology domain containing N1): (cell type enhanced, 49.8 nCPM)
- PLK2: (cell type enhanced, 262.5 nCPM)
- PMAIP1: (cell type enhanced, 659.3 nCPM)
- PNRC1 (proline rich nuclear receptor coactivator 1): (cell type enhanced, 1231.3 nCPM)
- PNRC2: (cell type enhanced, 330.6 nCPM)
- POU3F1: (cell type enhanced, 84.3 nCPM)
- PPP1R10: (cell type enhanced, 148.8 nCPM)
- PPP1R15A: (cell type enhanced, 1707.9 nCPM)
- PRNP: (cell type enhanced, 383.5 nCPM)
- PRX: (cell type enhanced, 44.2 nCPM)
- PTGS2 (prostaglandin-endoperoxide synthase 2): (cell type enhanced, 666.1 nCPM)
- RAB26: (cell type enhanced, 102.4 nCPM)
- RAB34: (cell type enhanced, 127.2 nCPM)
- RAB38 (RAB38, member RAS oncogene family): (cell type enhanced, 35.7 nCPM)
- RAP2B: (cell type enhanced, 634.3 nCPM)
- RASSF10: (cell type enhanced, 13.3 nCPM)
- RASSF9: (cell type enhanced, 71.2 nCPM)
- RBM8A: (cell type enhanced, 231.0 nCPM)
- RBMXL1: (cell type enhanced, 5.7 nCPM)
- RGS12: (cell type enhanced, 494.6 nCPM)
- RHBDL1: (cell type enhanced, 39.0 nCPM)
- RHOC: (cell type enhanced, 431.6 nCPM)
- RMC1: (cell type enhanced, 180.7 nCPM)
- RND3: (cell type enhanced, 473.8 nCPM)
- RNF144B: (cell type enhanced, 498.1 nCPM)
- RPL17: (cell type enhanced, 624.1 nCPM)
- RPL21: (cell type enhanced, 7381.2 nCPM)
- RPL36A: (cell type enhanced, 1286.6 nCPM)
- RPL7 (ribosomal protein L7): (cell type enhanced, 5576.8 nCPM)
- RPS10: (cell type enhanced, 2711.3 nCPM)
- RPS17: (cell type enhanced, 1934.5 nCPM)
- RPS4Y1 (ribosomal protein S4 Y-linked 1): (cell type enhanced, 1214.7 nCPM)
- RSAD2: (cell type enhanced, 108.6 nCPM)
- RTP4: (cell type enhanced, 46.1 nCPM)
- S100A2: (cell type enhanced, 3107.6 nCPM)
- SACK1B: (cell type enhanced, 125.3 nCPM)
- SAT1: (cell type enhanced, 11105.2 nCPM)
- SCARA3: (cell type enhanced, 65.3 nCPM)
- SCN2B: (cell type enhanced, 9.1 nCPM)
- SCUBE2: (cell type enhanced, 104.0 nCPM)
- SEMA3C: (cell type enhanced, 741.8 nCPM)
- SERPINE3: (cell type enhanced, 119.7 nCPM)
- SERTAD1: (cell type enhanced, 447.7 nCPM)
- SFRP5: (cell type enhanced, 52.4 nCPM)
- SH2D4B: (cell type enhanced, 9.9 nCPM)
- SIM1: (cell type enhanced, 51.8 nCPM)
- SINHCAF: (cell type enhanced, 107.5 nCPM)
- SIX4: (cell type enhanced, 47.8 nCPM)
- SLC24A1: (cell type enhanced, 109.8 nCPM)
- SLC38A11: (cell type enhanced, 149.9 nCPM)
- SLC38A5: (cell type enhanced, 32.2 nCPM)
- SLC39A1: (cell type enhanced, 38.4 nCPM)
- SLC71A1: (cell type enhanced, 16.2 nCPM)
- SLC7A1: (cell type enhanced, 263.6 nCPM)
- SLC7A3 (solute carrier family 7 member 3): (cell type enhanced, 4.0 nCPM)
- SLIT2: (cell type enhanced, 499.2 nCPM)
- SNAI2: (cell type enhanced, 47.6 nCPM)
- SNCG: (cell type enhanced, 396.3 nCPM)
- SOAT2: (cell type enhanced, 4.3 nCPM)
- SOCS1: (cell type enhanced, 139.7 nCPM)
- SOCS3: (cell type enhanced, 516.4 nCPM)
- SOD3: (cell type enhanced, 281.6 nCPM)
- SOX15: (cell type enhanced, 58.3 nCPM)
- SP5: (cell type enhanced, 11.9 nCPM)
- SPHK1: (cell type enhanced, 61.7 nCPM)
- SPRY2: (cell type enhanced, 103.0 nCPM)
- SPSB1 (splA/ryanodine receptor domain and SOCS box containing 1): (cell type enhanced, 427.1 nCPM)
- SRF: (cell type enhanced, 117.3 nCPM)
- SRPX: (cell type enhanced, 99.8 nCPM)
- ST8SIA2: (cell type enhanced, 4.8 nCPM)
- STEAP1B: (cell type enhanced, 517.5 nCPM)
- TACSTD2 (tumor associated calcium signal transducer 2): (cell type enhanced, 7482.4 nCPM)
- TAS1R1: (cell type enhanced, 12.5 nCPM)
- TBC1D3D: (group enriched, 1.2 nCPM)
- TBX2: (cell type enhanced, 72.7 nCPM)
- TCEAL2: (cell type enhanced, 68.5 nCPM)
- TCEAL3: (cell type enhanced, 195.5 nCPM)
- TCEAL9: (cell type enhanced, 623.1 nCPM)
- TCIM: (cell type enhanced, 387.5 nCPM)
- TFPI2: (cell type enhanced, 2412.4 nCPM)
- TGIF1: (cell type enhanced, 679.8 nCPM)
- THSD1: (cell type enhanced, 39.6 nCPM)
- TIAM1: (cell type enhanced, 501.8 nCPM)
- TIFA (TRAF interacting protein with forkhead associated domain): (cell type enhanced, 73.6 nCPM)
- TLCD1 (TLC domain containing 1): (cell type enhanced, 64.8 nCPM)
- TMCC3: (cell type enhanced, 415.2 nCPM)
- TMEM100: (cell type enhanced, 20.4 nCPM)
- TNC: (cell type enhanced, 617.3 nCPM)
- TNFAIP3: (cell type enhanced, 930.1 nCPM)
- TNFRSF12A: (cell type enhanced, 901.0 nCPM)
- TNFSF15: (cell type enhanced, 48.7 nCPM)
- TNFSF18: (cell type enhanced, 22.3 nCPM)
- TNFSF9: (cell type enhanced, 69.8 nCPM)
- TNS4: (cell type enhanced, 259.1 nCPM)
- TP53AIP1: (cell type enhanced, 30.2 nCPM)
- TRAF1: (cell type enhanced, 72.1 nCPM)
- TRAF3IP2: (cell type enhanced, 279.2 nCPM)
- TRAF4: (cell type enhanced, 225.7 nCPM)
- TRIB1: (cell type enhanced, 416.3 nCPM)
- TXNRD1: (cell type enhanced, 806.1 nCPM)
- UCN2: (cell type enhanced, 1.7 nCPM)
- UGT2B7: (cell type enhanced, 243.7 nCPM)
- ULBP1: (cell type enhanced, 4.2 nCPM)
- ULBP2: (cell type enhanced, 10.2 nCPM)
- ULBP3: (cell type enhanced, 6.2 nCPM)
- VWA2: (cell type enhanced, 51.1 nCPM)
- WNT10A: (cell type enhanced, 17.0 nCPM)
- WNT9A: (cell type enhanced, 52.1 nCPM)
- YTHDC1: (cell type enhanced, 147.9 nCPM)
- ZC3H12A: (cell type enhanced, 350.2 nCPM)
- ZFAND5: (cell type enhanced, 1214.2 nCPM)
- ZFP36: (cell type enhanced, 3050.2 nCPM)
- ZFP36L1 (ZFP36 like 1 zinc finger CCCH-type): (cell type enhanced, 1662.3 nCPM)
- ZFP36L2 (ZFP36 like 2 zinc finger CCCH-type): (cell type enhanced, 1552.9 nCPM)
- ZNF165: (cell type enhanced, 309.7 nCPM)
- ZNF286A: (cell type enhanced, 1.5 nCPM)
- ZNF419: (cell type enhanced, 1.1 nCPM)
- ZNF836: (cell type enhanced, 4.8 nCPM)
- ZSCAN4: (cell type enhanced, 1.1 nCPM)
- ZXDB: (cell type enhanced, 21.7 nCPM)

Gene class: Elevated expression in Epididymal basal cells (cell type)
